PD139632
Homo sapiens, Probes & Drugs

Targets (4):
- TGM1 (transglutaminase 1): biochemical pActivity 5.57
- F13A1 (coagulation factor XIII A chain): covalent; biochemical pActivity 6.32
- TGM3 (transglutaminase 3): covalent
- TGM2 (transglutaminase 2): covalent; biochemical pActivity 6.35
